Disease: developmental delay with variable cardiac and renal congenital anomalies and dysmorphic facies
Species: Saccharomyces cerevisiae S288C
Database: Alliance of Genome Resources disease annotations
Description: An autosomal recessive intellectual developmental disorder characterized by congenital anomalies that mainly affect the cardiac and/or renal systems, dysmorphic craniofacial features apparent from birth, and mild to moderate neurodevelopmental delay, usually with hypotonia, delayed walking, impaired intellectual development, and poor speech acquisition, that has material basis in homozygous mutation in the PAN2 gene on chromosome 12q13.
Identifier: DOID:0070712
Synonyms: DEDCRF; DEVELOPMENTAL DELAY WITH VARIABLE CARDIAC AND RENAL CONGENITAL ANOMALIES AND DYSMORPHIC FACIES
Parent terms: is a autosomal recessive intellectual developmental disorder
Evidence codes: IEA electronic annotation

Associated genes (1):
- PAN2 (poly(A)-specific ribonuclease): implicated via orthology, IEA based on PAN2 (Hsa)
